Organism: Homo sapiens
Source: Enrichr library CellMarker Augmented 2021
Set type: marker genes of a cell type
Resource: http://biocc.hrbmu.edu.cn/CellMarker/

Genes (16):
PDCD1, BTLA, CD4, LAG3, CTLA4, CD8A, EOMES, CD96, TIGIT, CD3D, CD3G, HAVCR2, CD160, CD244, CD3E, ICOS

Gene list: Exhausted T cell:Undefined
